Gene set: fused
Species: Homo sapiens
Database: Harmonizome dataset GeneRIF Biological Term Annotations
Set type: biological term
Association: gene-biological term associations from literature-supported statements describing functions of genes
Measurement: association by literature curation

Genes (111):
ANTXR2, AKTIP, ALK, ABCB1, TNPO1, TARDBP, POU2AF1, GLI1, CPEB1, EML4, APP, AFF3, TXN, LPXN, APOB, FCGR3A, JAK2, CDC34, HOXA9, NSD1, POU5F1, SS18L1, IGF2, HOXA11, CYP3A4,
BAX, DDX5, TOP3A, GLIS3, RUNX1T1, HSP90B1, RCSD1, NBN, ABCG5, GP6, ABCG8, MESD, ABCG2, HOXA13, ETV4, PDGFB, OPRM1, TPR, ATXN2, ABCC2, TRPM6, FGF2, KANK1, RYR1, CYB5A,
HTT, PPARG, TNPO2, SSX1, GSK3B, CYP19A1, BCR, BRD4, SUFU, PCA3, HHEX, KCNH2, ABL1, TMEM243, RYBP, EWSR1, MYH9, IL13RA1, ODC1, DIXDC1, HSPD1, DEK, TFPI2, MMP2, NUTM1,
IL2, KMT2A, CREB3L2, CHRNA7, WIF1, RUNX1, TFG, TENT2, CREB3L1, KLF5, DDR2, TCHHL1, MMP1, TP53, ULBP1, GCNT1, ZFYVE19, SENP1, CCNB1, NAGLU, MIR20B, FUS, IL4R, CDK1, ADRB2,
THADA, NUP98, KPNB1, MLLT1, MPZ, CTNNB1, MTOR, TET1, HOXD11, EDNRB, ETV6
